# neuron projection development

Organism: Rattus norvegicus
Source: Gene Ontology annotations
Aspect: biological process
Further genes annotated only to more specific terms: 626
Evidence codes: IBA biological aspect of ancestor; IDA direct assay; IEA electronic annotation; IEP expression pattern; IGI genetic interaction; IMP mutant phenotype; ISO sequence orthology; ISS sequence or structural similarity; TAS traceable author statement

The process whose specific outcome is the progression of a neuron projection over time, from its formation to the mature structure. A neuron projection is any process extending from a neural cell, such as axons or dendrites (collectively called neurites).

Genes annotated directly (78):
- Adcyap1 (adenylate cyclase activating polypeptide 1): involved in, IDA PMID:23800469; IBA; ISO
- Ager (advanced glycosylation end product-specific receptor): involved in, IGI with Hmgb1 PMID:7592757; IMP PMID:7592757; IBA; IEA; 1 more
- Apc (APC regulator of WNT signaling pathway): involved in, IMP PMID:16303851
- App (amyloid beta precursor protein): acts upstream of or within, ISO | involved in, ISS
- Areg (amphiregulin): involved in, IMP PMID:1530950
- Arfgef1 (ARF guanine nucleotide exchange factor 1): involved in, IMP PMID:24090963
- Atcay (ATCAY kinesin light chain interacting caytaxin): involved in, IMP PMID:19861499; IEA; ISO
- Atxn10 (ataxin 10): involved in, ISS; IBA; ISO
- Bloc1s6 (biogenesis of lysosomal organelles complex 1 subunit 6): involved in, ISS; IEA
- Camsap1 (calmodulin regulated spectrin-associated protein 1): involved in, IMP PMID:19508979; IMP PMID:24117850; IEA; ISO
- Cd44 (CD44 molecule): involved in, IMP PMID:17760872
- Cdh1 (cadherin 1): involved in, IEP PMID:12387456
- Cdk16 (cyclin-dependent kinase 16): acts upstream of or within, ISO | involved in, ISS; IBA; ISO
- Cdk5 (cyclin-dependent kinase 5): involved in, IMP PMID:8846918
- Cdk5r1 (cyclin-dependent kinase 5 regulatory subunit 1): involved in, IMP PMID:8846918
- Cntn3 (contactin 3): involved in, IDA PMID:8060619; IEA
- Cntn4 (contactin 4): involved in, IDA PMID:8586965; IEA
- Cul4b (cullin 4B): involved in, IDA PMID:21816345
- Dtnbp1 (dystrobrevin binding protein 1): involved in, ISS; IBA; IEA; ISO
- Ehd1 (EH-domain containing 1): involved in, IMP PMID:23572513
- Fgfr1 (Fibroblast growth factor receptor 1): involved in, IDA PMID:12791257
- Flrt3 (fibronectin leucine rich transmembrane protein 3): involved in, IMP PMID:15485775; IEA; ISO
- Gdnf (glial cell derived neurotrophic factor): acts upstream of or within, ISO | involved in, ISS; IBA
- Gfra1 (GDNF family receptor alpha 1): involved in, IDA PMID:15381258
- Gnao1 (G protein subunit alpha o1): involved in, IEP PMID:7493405
- Grin1 (glutamate ionotropic receptor NMDA type subunit 1): involved in, IMP PMID:37368488
- Grm4 (glutamate metabotropic receptor 4): involved in, TAS PMID:16178733
- Hmgb1 (high mobility group box 1): involved in, IGI with UniProtKB:Q63495 PMID:7592757
- Igf1r (insulin-like growth factor 1 receptor): involved in, IDA PMID:15567343
- Ikbkb (inhibitor of nuclear factor kappa B kinase subunit beta): involved in, IMP PMID:21618530
- L1cam (L1 cell adhesion molecule): acts upstream of or within, ISO | involved in, ISS; ISO
- Lamb1 (laminin subunit beta 1): acts upstream of or within, ISO | involved in, IEA; ISO
- Lrp1 (LDL receptor related protein 1): involved in, IMP PMID:37368488
- Map1b (microtubule-associated protein 1B): involved in, ISS; IEA; ISO
- Map2 (microtubule-associated protein 2): involved in, IBA; ISO
- Mapk8 (mitogen-activated protein kinase 8): involved in, IMP PMID:16618812
- Mapk8ip3 (mitogen-activated protein kinase 8 interacting protein 3): involved in, IEP PMID:15033528
- Mapk9 (mitogen-activated protein kinase 9): involved in, IMP PMID:16006144
- Micall1 (MICAL-like 1): involved in, IMP PMID:23572513; ISO
- Micall2 (MICAL-like 2): involved in, IMP PMID:20008558; ISO
- Ncdn (neurochondrin): involved in, IEP PMID:10521593; IBA; IEA; ISO
- Ndel1 (nudE neurodevelopment protein 1-like 1): involved in, IMP PMID:17035248
- Nedd4 (NEDD4 E3 ubiquitin protein ligase): involved in, IBA; ISO
- Nefh (neurofilament heavy chain): involved in, IEP PMID:1898595
- Ngb (neuroglobin): involved in, IMP PMID:23904011
- Ngf (nerve growth factor): acts upstream of or within, ISO | involved in, IDA PMID:26285082; IDA PMID:3336364
- Nlgn1 (neuroligin 1): involved in, IGI with UniProtKB:P58400 (occurs in hippocampal neuron) PMID:22750515; ISO
- Palld (palladin, cytoskeletal associated protein): involved in, IMP PMID:12932445
- Pld2 (phospholipase D2): involved in, IMP PMID:18004999
- Ppp1r9a (protein phosphatase 1, regulatory subunit 9A): acts upstream of or within, IDA PMID:16525025 | involved in, IBA
- Prickle1 (prickle planar cell polarity protein 1): involved in, IBA; ISO
- Prickle2 (prickle planar cell polarity protein 2): acts upstream of or within, ISO | involved in, ISO
- Prnp (prion protein): involved in, IMP PMID:37368488
- Pten (phosphatase and tensin homolog): involved in, IDA PMID:14990793
- Ptk2b (protein tyrosine kinase 2 beta): involved in, IMP PMID:10980697
- Ptprk (protein tyrosine phosphatase, receptor type, K): involved in, IMP PMID:10383829
- Ptprm (protein tyrosine phosphatase, receptor type, M): involved in, ISS; IBA; IEA; ISO
- Rab11a (RAB11a, member RAS oncogene family): involved in, ISS; IEA; ISO
- Rab13 (RAB13, member RAS oncogene family): involved in, IMP PMID:20008558; ISO
- Rapgef2 (Rap guanine nucleotide exchange factor 2): involved in, ISS; IBA; ISO
- Rasgrf1 (RAS protein-specific guanine nucleotide-releasing factor 1): involved in, ISO; ISS PMID:17135267
- Scnn1b (sodium channel epithelial 1 subunit beta): involved in, IMP PMID:16192303
- Scnn1g (sodium channel epithelial 1 subunit gamma): involved in, IMP PMID:16192303
- Septin2 (septin 2): involved in, IMP PMID:12544826
- Shc1 (SHC adaptor protein 1): involved in, IMP PMID:15485499
- Stx3 (syntaxin 3): involved in, IDA PMID:16598260
- Tbc1d24 (TBC1 domain family, member 24): acts upstream of or within, ISO | involved in, ISO
- Tnc (tenascin C): involved in, IMP PMID:19403822
- Tor1a (torsin family 1, member A): involved in, ISS; IEA; ISO
- Ucn (urocortin): involved in, IDA PMID:15078549
- Ulk1 (unc-51 like autophagy activating kinase 1): acts upstream of or within, ISO | involved in, IMP PMID:18007665; ISO
- Unc5a (unc-5 netrin receptor A): involved in, IMP PMID:19755150
- Usp21 (ubiquitin specific peptidase 21): involved in, IMP PMID:22298430
- Vapa (VAMP associated protein A): involved in, IMP PMID:19289470; IBA; ISO
- Wdr47 (WD repeat domain 47): acts upstream of or within, IMP PMID:29078390; ISO
- Wdr5 (WD repeat domain 5): involved in, IDA PMID:21816345
- Wnt7b (Wnt family member 7B): involved in, IMP PMID:18177422
- Zfyve27 (zinc finger FYVE-type containing 27): involved in, IMP PMID:17082457; IDA PMID:25855459; IBA; IEA; 1 more

Genes annotated directly: acts upstream of or within, ISO (40):
Clmn, Cdc27, Ext1, Myh10, Lamb2, Sema7a, Capzb, Srf, Errfi1, Mecp2, Efhd1, Ube4b, Lamc1, Lingo1, Slitrk1, Ncam1, Mrtfa, Cntnap2, Alkbh1, Chl1, Cntn1, Runx3, Atg7, Matn2, Itgb1,
Fshr, Prdm12, Gdpd5, Nrtn, Rac3, Galr2, Phgdh, Herc1, Rgma, Dbndd2, Slc38a8, Cntnap1, Cd24, Mrtfb, Cd2ap

Genes annotated directly: involved in, IBA (21):
Alcam Artn Cdnf Gpm6a Gprin2 LOC102546674 Manf Map4 Mapt Mospd4 Ppp1r9b Pspn Ptprg Ptprz1 Samd14 Stmn1 Stmn2 Stmn3 Stmn4 Stmnd1 Tnxb

Genes annotated directly: acts upstream of or within, ISO | involved in, IEA (4):
Lrp12, Cntn2, Ntrk1, Lama1

Genes annotated directly: involved in, IEA; ISO (13):
- Btg2 (BTG anti-proliferation factor 2)
- Cyfip2 (cytoplasmic FMR1 interacting protein 2)
- Dock7 (dedicator of cytokinesis 7)
- Edn1 (endothelin 1)
- Ercc6 (ERCC excision repair 6, chromatin remodeling factor)
- Lgi1 (leucine-rich, glioma inactivated 1)
- Npy (neuropeptide Y)
- Ophn1 (oligophrenin 1)
- Pdzd8 (PDZ domain containing 8)
- Tbc1d23 (TBC1 domain family, member 23)
- Tmem108 (transmembrane protein 108)
- Vrk1 (VRK serine/threonine kinase 1)
- Wasf1 (WASP family member 1)

Genes annotated directly: involved in, IEA (6):
- Camsap2 (calmodulin regulated spectrin-associated protein family, member 2)
- Camsap3 (calmodulin regulated spectrin-associated protein family, member 3)
- Cntn5 (contactin 5)
- Cntn6 (contactin 6)
- Epha4 (Eph receptor A4)
- Ephb3 (Eph receptor B3)

Genes annotated directly: involved in, ISS; ISO (8):
Epha8, Gsk3b, Hdgfl3, Myoc, Pou4f1, Pqbp1, Rab35, Sh3gl2

Genes annotated directly: involved in, ISS (4):
Bloc1s1, Bloc1s2, Bloc1s5, Snapin

Genes annotated directly: acts upstream of or within, ISO | involved in, IBA (5):
- Lonrf2 (LON peptidase N-terminal domain and ring finger 2)
- Adgrf1 (adhesion G protein-coupled receptor F1)
- Gprin1 (G protein-regulated inducer of neurite outgrowth 1)
- Rb1 (RB transcriptional corepressor 1)
- Lyn (LYN proto-oncogene, Src family tyrosine kinase)

Genes annotated directly: involved in, ISO (18):
Apoe, Ryk, Nrxn1, Edn3, Il6, Nav2, Ece1, Prmt1, Diaph1, Bicdl1, Rock1, Uhmk1, Edn2, Ednra, Nptxr, Psd, Cyfip1, Snx1

Shown not to apply (1):
- Gba1 (glucosylceramidase beta 1): involved in, ISO

Identifier: GO:0031175
Parent terms: is a plasma membrane bounded cell projection organization; part of neuron development
Child terms with annotated genes: dendrite development (159); neuron projection regeneration (47); neuron projection morphogenesis (544); inner ear receptor cell stereocilium organization (51); dendritic spine morphogenesis (21); axon development (456); neuron projection guidance (245); neuron projection fasciculation (27)
